Organism: Homo sapiens
Source: Enrichr library DisGeNET
Set type: genes associated with a disease
Resource: https://www.disgenet.org

Genes (22):
ABCA1, ACE, APOA1, APOA2, APOA4, APOB, APOC3, APOE, BP2, BP3, C3, CETP, DLX4, EIF4EBP1, IGFBP2, LDLR, LIPC, LPL, PCSK9, PON1, PON2, PPARA

Gene set: Hyperlipoproteinemia Type IIb
